Organism: Drosophila melanogaster
Source: FlyEnrichr library GO Biological Process GeneRIF Predicted zscore
Set type: genes predicted for the term from their co-expression with genes already linked to it

Genes (45):
kibra Spc105R pps Kdm2 SMC1 cnk hep msps InR Map205 Rok kto kuz Akt Vang Sos rod mld vimar mei-41 robo1 Dcr-1 aop ena Patronin
Pi3K92E E2f1 scny Polr2A babo Hipk Pak3 Sym spen Ge-1 POSH wge larp trr pds5 fs(1)h Src42A Prosap east Apc

Gene list: glial cell apoptotic process (GO:0034349)
